microRNA set: Eif1ad
Species: Mus musculus
Database: miEAA, miRTarBase mature

microRNAs (4):
mmu-miR-105 mmu-miR-291b-3p mmu-miR-3061-5p mmu-miR-466q
